Abnormal Bone Ossification MP:0008271
Mus musculus, Enrichr library MGI Mammalian Phenotype Level 4 2024

Set type: genes associated with a phenotype
Resource: http://www.informatics.jax.org/

Genes (84):
- Atf4 (activating transcription factor 4)
- Bgn (biglycan)
- Bmp5 (bone morphogenetic protein 5)
- Casp3 (caspase 3)
- Ccn2 (cellular communication network factor 2)
- Ccn3 (cellular communication network factor 3)
- Cdkn1c (cyclin dependent kinase inhibitor 1C)
- Cep57 (centrosomal protein 57)
- Clcn7 (chloride channel, voltage-sensitive 7)
- Cnmd (chondromodulin)
- Col2a1 (collagen, type II, alpha 1)
- Csf1r (colony stimulating factor 1 receptor)
- Cthrc1 (collagen triple helix repeat containing 1)
- Cyp24a1 (cytochrome P450, family 24, subfamily a, polypeptide 1)
- Dll3 (delta like canonical Notch ligand 3)
- Dlx5 (distal-less homeobox 5)
- Ebf1 (early B cell factor 1)
- Ednrb (endothelin receptor type B)
- Esr2 (estrogen receptor 2 (beta))
- Ext2 (exostosin glycosyltransferase 2)
- Fgfr2 (fibroblast growth factor receptor 2)
- Fgfr3 (fibroblast growth factor receptor 3)
- Fig4 (FIG4 phosphoinositide 5-phosphatase)
- Flnb (filamin, beta)
- Foxc1 (forkhead box C1)
- Foxc2 (forkhead box C2)
- Fzd9 (frizzled class receptor 9)
- Gcm2 (glial cells missing homolog 2)
- Ghr (growth hormone receptor)
- Hdac4 (histone deacetylase 4)
- Hoxd13 (homeobox D13)
- Hspg2 (perlecan (heparan sulfate proteoglycan 2))
- Ifitm5 (interferon induced transmembrane protein 5)
- Igf2r (insulin-like growth factor 2 receptor)
- Ihh (Indian hedgehog)
- Itgb1bp1 (integrin beta 1 binding protein 1)
- Kl (klotho)
- Klf10 (Kruppel-like transcription factor 10)
- Lrp5 (low density lipoprotein receptor-related protein 5)
- Memo1 (mediator of cell motility 1)
- Mmp14 (matrix metallopeptidase 14 (membrane-inserted))
- Msx2 (msh homeobox 2)
- Nabp2 (nucleic acid binding protein 2)
- Nkx3-2 (NK3 homeobox 2)
- Papss2 (3'-phosphoadenosine 5'-phosphosulfate synthase 2)
- Pgap4 (post-GPI attachment to proteins GalNAc transferase 4)
- Pgr (progesterone receptor)
- Plagl1 (pleiomorphic adenoma gene-like 1)
- Postn (periostin, osteoblast specific factor)
- Ppard (peroxisome proliferator activator receptor delta)
- Pparg (peroxisome proliferator activated receptor gamma)
- Prkcd (protein kinase C, delta)
- Prkg2 (protein kinase, cGMP-dependent, type II)
- Prlr (prolactin receptor)
- Psen1 (presenilin 1)
- Pthlh (parathyroid hormone-like peptide)
- Rps6ka3 (ribosomal protein S6 kinase A3)
- Rps7 (ribosomal protein S7)
- Rspo2 (R-spondin 2)
- Runx2 (runt related transcription factor 2)
- Satb2 (special AT-rich sequence binding protein 2)
- Sbno2 (strawberry notch 2)
- Scube2 (signal peptide, CUB domain, EGF-like 2)
- Scube3 (signal peptide, CUB domain, EGF-like 3)
- Sfrp4 (secreted frizzled-related protein 4)
- Sh3bp2 (SH3-domain binding protein 2)
- Siglec15 (sialic acid binding Ig-like lectin 15)
- Smpd3 (sphingomyelin phosphodiesterase 3, neutral)
- Sost (sclerostin)
- Sostdc1 (sclerostin domain containing 1)
- Sox11 (SRY (sex determining region Y)-box 11)
- Sqstm1 (sequestosome 1)
- T (brachyury, T-box transcription factor T)
- Tacc3 (transforming, acidic coiled-coil containing protein 3)
- Tcirg1 (T cell, immune regulator 1, ATPase, H+ transporting, lysosomal V0 protein A3)
- Tgfb1 (transforming growth factor, beta 1)
- THUMPD3-AS1
- Tob1 (transducer of ErbB-2.1)
- Trps1 (transcriptional repressor GATA binding 1)
- Twist1 (twist basic helix-loop-helix transcription factor 1)
- Tyrobp (TYRO protein tyrosine kinase binding protein)
- Vdr (vitamin D (1,25-dihydroxyvitamin D3) receptor)
- Wnt3a (WNT family member 3A)
- Wwtr1 (WW domain containing transcription regulator 1)
